PMC6547541-13059 2019 1713 MOESM2 ESM.xlsx-Deg DN-Unnamed 15
Homo sapiens, Enrichr library Rummagene signatures

Study: PMC6547541
Set type: gene sets mined from supplementary tables of open-access papers
Resource: https://rummagene.com/

Labelled down (96):
- CEBPD (CCAAT enhancer binding protein delta)
- CILK1 (ciliogenesis associated kinase 1)
- CTDSP1 (CTD small phosphatase 1)
- CTH (cystathionine gamma-lyase)
- DDX11 (DEAD/H-box helicase 11)
- DDX11L8 (DEAD/H-box helicase 11 like 8 (pseudogene))
- DDX12P (DEAD/H-box helicase 12, pseudogene)
- E2F1 (E2F transcription factor 1)
- E2F3 (E2F transcription factor 3)
- EIF2AK3 (eukaryotic translation initiation factor 2 alpha kinase 3)
- ELP1 (elongator acetyltransferase complex subunit 1)
- EPO (erythropoietin)
- ERF (ETS2 repressor factor)
- ETV6 (ETS variant transcription factor 6)
- FGF10 (fibroblast growth factor 10)
- FLII (FLII actin remodeling protein)
- FZD2 (frizzled class receptor 2)
- G6PC1 (glucose-6-phosphatase catalytic subunit 1)
- GATC (glutamyl-tRNA amidotransferase subunit C)
- H1-2 (H1.2 linker histone, cluster member)
- HAMP (hepcidin antimicrobial peptide)
- HCFC1 (host cell factor C1)
- HES6 (hes family bHLH transcription factor 6)
- HGS (hepatocyte growth factor-regulated tyrosine kinase substrate)
- HIF1A (hypoxia inducible factor 1 subunit alpha)
- HMG20B (high mobility group 20B)
- HMGA1 (high mobility group AT-hook 1)
- HNRNPUL1 (heterogeneous nuclear ribonucleoprotein U like 1)
- HSF1 (heat shock transcription factor 1)
- INHA (inhibin subunit alpha)
- INPPL1 (inositol polyphosphate phosphatase like 1)
- IRF7 (interferon regulatory factor 7)
- JUN (Jun proto-oncogene, AP-1 transcription factor subunit)
- KDM4A (lysine demethylase 4A)
- KLF6 (KLF transcription factor 6)
- MAP3K5 (mitogen-activated protein kinase kinase kinase 5)
- MAPK6 (mitogen-activated protein kinase 6)
- MKNK2 (MAPK interacting serine/threonine kinase 2)
- MN1 (MN1 proto-oncogene, transcriptional regulator)
- MRTFA (myocardin related transcription factor A)
- MYBBP1A (MYB binding protein 1a)
- MYBL2 (MYB proto-oncogene like 2)
- NACC1 (nucleus accumbens associated 1)
- NFKBIB (NFKB inhibitor beta)
- NME1-NME2 (NME1-NME2 readthrough)
- NME2 (NME/NM23 nucleoside diphosphate kinase 2)
- NME2P1 (NME2 pseudogene 1)
- NOS1 (nitric oxide synthase 1)
- NPAS2 (neuronal PAS domain protein 2)
- NUP85 (nucleoporin 85)
- OTUD7B (OTU deubiquitinase 7B)
- OTX1 (orthodenticle homeobox 1)
- PARP10 (poly(ADP-ribose) polymerase family member 10)
- PIM1 (Pim-1 proto-oncogene, serine/threonine kinase)
- PINK1 (PTEN induced kinase 1)
- PIWIL2 (piwi like RNA-mediated gene silencing 2)
- PLA2G10 (phospholipase A2 group X)
- PLA2G1B (phospholipase A2 group IB)
- POFUT1 (protein O-fucosyltransferase 1)
- POLD1 (DNA polymerase delta 1, catalytic subunit)
- POLR2H (RNA polymerase II, I and III subunit H)
- PPRC1 (PPARG related coactivator 1)
- PRDM16 (PR/SET domain 16)
- PSMB10 (proteasome 20S subunit beta 10)
- PSMD3 (proteasome 26S subunit, non-ATPase 3)
- RAF1 (Raf-1 proto-oncogene, serine/threonine kinase)
- RBM39 (RNA binding motif protein 39)
- RBPJ (recombination signal binding protein for immunoglobulin kappa J region)
- RFX5 (regulatory factor X5)
- RPL39 (ribosomal protein L39)
- RPLP0 (ribosomal protein lateral stalk subunit P0)
- RPLP0P6 (ribosomal protein lateral stalk subunit P0 pseudogene 6)
- RPS2 (ribosomal protein S2)
- SALL2 (spalt like transcription factor 2)
- SAMHD1 (SAM and HD domain containing deoxynucleoside triphosphate triphosphohydrolase 1)
- SETD7 (SET domain containing 7, histone lysine methyltransferase)
- SHC1 (SHC adaptor protein 1)
- SIRT6 (sirtuin 6)
- SLC9A1 (solute carrier family 9 member A1)
- SMARCD1 (SWI/SNF related BAF chromatin remodeling complex subunit D1)
- SMARCD2 (SWI/SNF related BAF chromatin remodeling complex subunit D2)
- SRCAP (Snf2 related CREBBP activator protein)
- TACO1 (translational activator of cytochrome c oxidase I)
- TARBP2 (TARBP2 subunit of RISC loading complex)
- TET3 (tet methylcytosine dioxygenase 3)
- TOB2 (transducer of ERBB2, 2)
- TRIB1 (tribbles pseudokinase 1)
- UBXN2A (UBX domain protein 2A)
- WDR77 (WD repeat domain 77)
- ZBTB16 (zinc finger and BTB domain containing 16)
- ZBTB7A (zinc finger and BTB domain containing 7A)
- ZFHX3 (zinc finger homeobox 3)
- ZMIZ2 (zinc finger MIZ-type containing 2)
- ZNF444 (zinc finger protein 444)
- ZNF598 (zinc finger protein 598, E3 ubiquitin ligase)
- ZNF710 (zinc finger protein 710)
